Gene set: TNFR/NF-kB Alternative Pathway in Multiple Myeloma Plasma Cells
Species: Homo sapiens
Database: Enrichr library Elsevier Pathway Collection
Set type: genes taking part in a curated pathway
Resource: http://www.transgene.ru/disease-pathways/

Genes (22):
BCL2, BCL2L1, BIRC2, CCND1, CD40, CHUK, CXCL8, IL1A, IL6, LTBR, MAP3K14, MCL1, MYC, NFKB2, RELB, TNF, TNFRSF13C, TNFRSF1A, TNFSF13B, TRAF2, TRAF3, VCAM1
